translation factor activity RNA binding
Homo sapiens, miEAA, miRPathDB GO Molecular function mature

microRNAs (22):
hsa-miR-1255a, hsa-miR-1255b-5p, hsa-miR-125b-5p, hsa-miR-1343-5p, hsa-miR-149-5p, hsa-miR-16-5p, hsa-miR-186-5p, hsa-miR-218-5p, hsa-miR-221-3p, hsa-miR-222-3p, hsa-miR-26a-5p, hsa-miR-3144-5p, hsa-miR-3150a-3p, hsa-miR-412-3p, hsa-miR-423-3p, hsa-miR-424-3p, hsa-miR-4748, hsa-miR-4777-3p, hsa-miR-548ad-3p, hsa-miR-6763-5p, hsa-miR-888-5p, hsa-miR-93-3p
